C3orf20 (Homo sapiens): relations recorded in curated interaction databases

C3orf20 interacts with APP (BioGRID) [PMID 21832049]; BIRC6 (IntAct/BioGRID) [PMID 26186194, 28514442, 33961781]; HERC1 (BioGRID) [PMID 33961781]; HSPA2 (BioGRID) [PMID 33961781]; HSPA8 (BioGRID) [PMID 33961781].